Organism: Homo sapiens
Source: Enrichr library Reactome 2022
Set type: genes taking part in a curated pathway
Resource: https://reactome.org/download-data

Genes (38):
STK26, FZR1, LMNA, OCLN, PRKCD, PROC, CLSPN, DBNL, PRKCQ, CASP7, ACIN1, DSG1, TJP1, DSPP, GSN, PLEC, DSG2, SPTAN1, CASP8, SATB1, FNTA, MAPT, ADD1, CASP3, ROCK1,
DSG3, BIRC2, VIM, PTK2, STK24, CTNNB1, LMNB1, BMX, TJP2, PKP1, BCAP31, CASP6, GAS2

Set: Apoptotic Cleavage Of Cellular Proteins R-HSA-111465
